Organism: Homo sapiens
Source: ChEA3 tissue library, liver
Content: genes co-expressed with the factor in samples of this tissue

Co-expressed genes (300):
MTHFD2P1 PPM1N RPGRIP1 GPR85 RPS3AP46 HMGN1P14 GCM1 BCDIN3D RP11-43P5.1 EFR3B UBTFL9 CTD-2062F14.2 ELAVL3 ADRB1 DCUN1D3 CPEB1 RNASEH2B PCNX2 SYT14 LMO3 ZNF688 RP11-93O17.2 CELF5 TRIM72 RP11-350G24.2
LRRC37A EYA1 LLNLF-187D8.1 ZNF66 PCDHB1 DNAJB5P1 RPS2P45 MYO3B FAM110D RP11-113I24.1 GDPGP1 KIAA1210 CD3G CSF2RA RP5-994D16.11 CACNA1A PPIL6 CDKL1 GPATCH2 RP5-928E24.4 RP11-358L22.2 EMX2 CNR2 FAM76A RP11-154D6.2
AC091493.1 DPP6 SERAC1 GRIA4 CHST5 GABBR2 RP11-354K4.1 BLTP3A TRO ZNF284 SENP2 RP11-820K3.2 DCLRE1C ALG14 SCUBE1 USF1 FGF8 GBP1P1 SCRG1 MSX1 RAD52 AC004386.4 PGBD4 ZNF333 TOX4
NEK8 WNT3 HTATSF1P1 ZNF268 RPL3 OR7E148P CNKSR2 KLLN UBTFL11 FBXL17 SLC60A2P1 IL5RA MIR9-1HG RP11-701H24.9 TRIML2 NOP58 RP11-451G4.2 CYCSP35 ZNF70 RP11-435I10.5 RP11-112L18.1 SFI1 SLC26A4 TIAL1 PARD6B
PDGFA RSRC1 FAM110B MAGED4 CDC42SE1 C19orf44 AC003002.6 RP11-540D14.8 BROX PHB2 SLC25A48 TIMM50 SNHG33 C10orf67 ZNF280B RP11-503N18.5 CRB1 NOP56 RPL23A ZSWIM1 RBM14-RBM4 RPL7AP64 CCR4 ARHGAP44 TBR1
ADCY9 KXD1 FKBP9P1 SPATA17 AC008686.1 KAT7 FGF18 SHOX SUZ12P1 CYP2T3P RNASEH1 GRM3 PIGX RP5-1106H14.1 RP11-344N17.6 RP11-346J10.3 DDX43P1 RP11-451O18.1 ERHP1 CDC5L RBMXL3 CSKMT CD47 CFAP157 AC009506.2
TRIM41 CBLIF RP11-584P21.4 RP11-185O21.1 MAB21L1 RP11-146N23.1 ZNF652 RP11-308D16.1 KRTAP5-4 FAF2P1 RP5-1121H13.1 RIPPLY3 RANBP1 NMD3 OR7E55P TNFRSF13C SUMO2P6 SLU7 ZNF100 MAPK6P4 MTCYBP15 UST ZNF527 SNHG32 ATP5PBP7
RP11-54I5.1 SRGAP2B RP11-708H21.1 AC104297.1 KCNJ3 TNFSF13B BAG4 ABC7-42418200C9.1 MS4A2 HINT3 LNP1 DBX1 RP11-537I16.2 RAD54L2 RHD DNAJB12 KLHL30 RP5-862P8.3 TAF1D CTD-2033A16.2 SLC30A7 ZDHHC15 STAG2 C12orf57 RP3-425C14.7
NXPE1 CTC1 AFG3L2P1 RP11-612J15.3 CEP83 ZNF285 ZNF546 ZNF26 RAD51C SLITRK2 ZNF320 SCAND3 UBAP2 VDAC1P6 PSG2 ANKRD13D DPPA4 MIMS1 KB-1247B1.1 PLAG1 RP3-468K18.7 AC083899.1 EIF1AXP2 EIF4A2 MMACHC
KIF3B RPL34P18 RPS6P7 H4C2 RP11-477G18.1 MON1B FSD2 KB-1592A4.16 RP11-529H22.1 RP11-473P24.2 SDC3 KCNK16 ZNF414 ERCC4 GDAP2 CCNDBP1 CTD-2554C21.1 RP11-552E4.3 ZNF578 KCNA4 GNL3 PPIAL4G CCAR1 HAUS5 TMEM107
ZSCAN23 LYPD4 LRRC4C ATP4A RP4-569D19.5 RP3-468K18.5 SAMD13 SLITRK4 SIX3 U2AF1L4 KCNJ13 RBMX OR2A13P RPL9P16 GS1-304P7.2 DAAM1 DKC1 CH17-125A10.1 THEM7P GJD2 ADNP TPTE2P2 ZRSR2 UBE2V1P2 SMARCC2
FABP2 RP11-420K10.1 MRPL37P1 RP11-28P17.3 C16orf54 APOOP1 H4C16 KB-1980E6.2 HNRNPA1P54 WDR74 ANKS1B C9orf78 RBFOX3 CTD-2049O17.1 OR52W1 AC007325.3 AC023491.1 SPMIP8 H3C9P SETP5 KHDC1 NABP1 CPA2 MALRD1 DDX39B

Transcription factor: MYOG (myogenin)
